Organism: Mus musculus
Source: Gene Ontology annotations
Aspect: biological process
Evidence codes: IEA electronic annotation; ISO sequence orthology

Genes annotated directly (1):
- Ccl28 (C-C motif chemokine ligand 28): involved in, IEA; ISO

Genes annotated directly: involved in, ISO (5):
- Ccl21a (C-C motif chemokine ligand 21 (serine))
- Ccl21b (C-C motif chemokine ligand 21B (leucine))
- Ccl25 (C-C motif chemokine ligand 25)
- Cxcl12 (C-X-C motif chemokine ligand 12)
- Sell (selectin, lymphocyte)

GO term: negative regulation of leukocyte tethering or rolling
Any process that stops, prevents or reduces the frequency, rate or extent of leukocyte tethering or rolling.
Identifier: GO:1903237
Synonyms: down regulation of leukocyte tethering or rolling; down-regulation of leukocyte tethering or rolling; downregulation of leukocyte tethering or rolling
Parent terms: is a negative regulation of cellular extravasation; is a regulation of leukocyte tethering or rolling; is a negative regulation of leukocyte adhesion to vascular endothelial cell
Regulates: negatively regulates leukocyte tethering or rolling
